# Sinus Thrombosis, Intracranial

Organism: Homo sapiens
Source: Harmonizome dataset DisGeNET Gene-Disease Associations
Set type: disease
Association: gene-disease associations curated from genetic association studies
Measurement: genetic association by data aggregation from genome-wide association and other genetic association studies

Genes (16):
APP, CBS, CSF2, F2, F3, F5, LAMC2, LPA, MMP2, MTHFR, PC, PLG, SMUG1, TIMP1, TIMP2, TSPAN33

Link: https://www.disgenet.org/browser/0/1/0/C0037198
